# cellular response to amyloid-beta

Organism: Homo sapiens
Source: Harmonizome dataset GO Biological Process Annotations 2023
Set type: biological process
Association: gene-biological process associations from curated gene annotations
Measurement: association by literature curation

Genes (35):
- CD36 (CD36 molecule (CD36 blood group))
- IGF1 (insulin like growth factor 1)
- PRNP (prion protein (Kanno blood group))
- NGFR (nerve growth factor receptor)
- EPHA4 (EPH receptor A4)
- ADRB2 (adrenoceptor beta 2)
- TREM2 (triggering receptor expressed on myeloid cells 2)
- FCGR2B (Fc gamma receptor IIb)
- LRP1 (LDL receptor related protein 1)
- ABCC1 (ATP binding cassette subfamily C member 1 (ABCC1 blood group))
- PSEN1 (presenilin 1)
- IGF1R (insulin like growth factor 1 receptor)
- CASP4 (caspase 4)
- GSK3B (glycogen synthase kinase 3 beta)
- AGER (advanced glycosylation end-product specific receptor)
- APP (amyloid beta precursor protein)
- NTRK1 (neurotrophic receptor tyrosine kinase 1)
- TLR6 (toll like receptor 6)
- VCAM1 (vascular cell adhesion molecule 1)
- CACNB1 (calcium voltage-gated channel auxiliary subunit beta 1)
- GRM5 (glutamate metabotropic receptor 5)
- TLR4 (toll like receptor 4)
- GRIN1 (glutamate ionotropic receptor NMDA type subunit 1)
- ATP1A3 (ATPase Na+/K+ transporting subunit alpha 3)
- FPR2 (formyl peptide receptor 2)
- GJA1 (gap junction protein alpha 1)
- FYN (FYN proto-oncogene, Src family tyrosine kinase)
- CDK5 (cyclin dependent kinase 5)
- ICAM1 (intercellular adhesion molecule 1)
- LGMN (legumain)
- CACNA1A (calcium voltage-gated channel subunit alpha1 A)
- CACNA2D1 (calcium voltage-gated channel auxiliary subunit alpha2delta 1)
- GRIN2A (glutamate ionotropic receptor NMDA type subunit 2A)
- SNX6 (sorting nexin 6)
- ITGA4 (integrin subunit alpha 4)

Link: http://amigo.geneontology.org/amigo/term/GO_1904646
